Set: ARHGAP26-IT1
Species: Homo sapiens
Database: Enrichr library lncHUB lncRNA Co-Expression
Set type: genes whose expression correlates most with the named gene across public RNA-seq samples
Resource: https://amp.pharm.mssm.edu/lnchub/

Genes (100):
ACTR3C, AGO3, ALMS1, ANKAR, ANKRD36, ANKRD36B, ANKRD36C, ANKRD44, ANKRD61, ARID2, ARL17A, ATAD2B, ATM, BAZ2B, BDP1, BIRC6, BLTP1, BTBD18, C11orf65, C6orf163, CLDN20, DGKH, EBLN2, ETDC, FRYL,
GCNT7, GDAP2, GPR18, GPR52, HAPSTR1, HELZ, HMBOX1, INO80D, JMJD1C, KCNRG, KMT2C, LCOR, MAK, MAP3K2, MBD5, MYSM1, N4BP2L2, NAIP, NBPF19, NFAT5, NKTR, NOTCH2NLA, OCLM, OR1L6, OR2D2,
OR2D3, PBOV1, PHC3, POU5F2, PRSS48, RBM15, RC3H1, SETX, SHPRH, SLC60A2, SMG1, SPATA31G1, SPDYE1, SPDYE16, SPDYE2, SPDYE21, SPDYE2B, SPDYE5, SPDYE6, SUMO4, TAS2R13, TAS2R19, TAS2R20, TAS2R3, TAS2R30,
TAS2R31, TAS2R4, TAS2R43, TAS2R46, TAS2R50, TET2, TMPPE, TNRC6B, TRIM13, TSSK4, TYW5, UBN2, USF3, USP45, VPS13A, VPS13B, VPS13C, ZNF407, ZNF451, ZNF460, ZNF518A, ZNF782, ZNF808, ZNF81, ZNF852
